# developmental and epileptic encephalopathy 117

Organism: Rattus norvegicus
Source: Alliance of Genome Resources disease annotations
Evidence codes: IEA electronic annotation

A developmental and epileptic encephalopathy that is characterized by global developmental delay, hypotonia, delayed walking or inability to walk, and variably impaired intellectual development with poor or absent speech and that has material basis in heterozygous mutation in the SNAP25 gene on chromosome 20p11.

Associated genes (1):
- Snap25 (synaptosome associated protein 25): implicated via orthology, IEA based on SNAP25 (Hsa)

Identifier: DOID:0110683
Synonyms: CMS18; congenital myasthenic syndrome 18; congenital myasthenic syndrome 18 with intellectual disability and ataxia; DEE117
Parent terms: is a autosomal dominant disease; is a physical disorder; is a developmental and epileptic encephalopathy; is a congenital myasthenic syndrome
